Organism: Homo sapiens
Source: ChEA3, GTEx co-expression library
Content: the 300 genes whose expression follows the factor's most closely across GTEx samples

Co-expressed genes (300):
JUN, ATF3, JUNB, ERF, NR4A1, CSRNP1, DUSP1, IER2, USP36, JOSD1, ZBTB6, KLF2, NIF3L1, PPP1R15A, FOS, ZNF331, WDR12, GTF2E1, AGGF1, FERRY3, CPSF2, PARS2, ZFP36, CUL2, CSNK1E,
METTL13, BRCC3, POLR2B, EGR1, MRM2, MAFF, PER1, FASTKD3, CCNL1, CENPBD1P, VTA1, C5orf22, MOCS3, UBE3C, TXNDC9, WDCP, SLC25A46, MTERF1, H1-10, SMG8, MAP10, MRPS35, TNPO3, TMEM186, TRMT10C,
ERCC4, EIF4E2, MRPS16, MTIF2, PRMT5, TSR1, NKAPD1, IRF2BP2, NTN5, ABRAXAS2, FOSB, RNF20, PSMD1, NARS1, ZBTB21, MRPL19, TCEANC2, MRPL44, EIF2S1, RNF6, DDIT3, ABCF2, RNASEH1, POP4, THAP1,
MRPS18C, WDR3, ZFP3, NMT1, TRMT1L, NOP9, GEMIN6, RTCA, MRPS17, EMD, HES4, CCT5, GUF1, PGBD4, CSTF2T, AP5M1, WDR77, LCMT2, KLHL27, SENP8, MFAP1, PLK3, TWNK, MRPL3, PSMA5,
RMI1, CTR9, RPUSD2, ZNF778, TVP23C, RANBP6, MRPS10, NME3, DNAJC11, GLRX3, ELP3, DDX1, LRPPRC, PEX12, DNAAF10, PALB2, METTL2A, LLPH, TRMT5, MED20, GFM1, PSMD14, KDM6B, KMT5C, KPNB1,
BTG2, DNAJC28, CLPX, NLN, PSME3, DDAH2, ASXL2, POLE3, DCLRE1A, CDK9, SPRTN, ZC3HC1, CSNK2A1, CCDC43, USP9X, NDUFAF1, MRPS22, NOL11, MRPL36, POLR1B, SNAP29, BECN1, TSFM, SDAD1, DNAAF2,
SCO1, GART, PPID, KPNA3, GIN1, CCT6A, CEP20, MALAT1, ZSWIM1, AIMP2, EFTUD2, MAPKAP1, PEX11B, BCDIN3D, MARS2, PSMC1, COA7, KBTBD4, CHAC2, PUDP, TTLL3, MTCH2, POLR1A, TRMT10A, TIPRL,
NUP37, RPAP3, PSMD7, GTPBP10, GPATCH4, ZBTB3, PTCD2, NMNAT1, MED18, EOLA1-DT, CRNKL1, STOML2, ZNF41, ZNF485, DNAJC24, MRPL13, HIF1AN, EGR3, OPA1, OXSM, MAVS, BHLHE40, VPS26C, TSLIG3A, BBS10,
PSMD2, HPS6, AP4E1, TFB2M, THUMPD3, GRSF1, MIDN, SIK1, DOLK, GFM2, FASTKD5, ARL5B, MTNAP1, SRR, TIMM17A, ZNF10, ARID5A, IPO11, RNF122, HCCS, TRMT61B, DHX33, MAD2L1BP, LACTB, QNG1,
DDX28, CNOT11, ZNF35, PSMC2, BLTP2, MRPL35, PRKAG1, CHAMP1, SRSF3, ZFP36L1, PSMA4, PLAA, H3-3B, RIOK2, ACTR8, EOLA2-DT, DARS2, IARS2, MTOR, RPL7L1, DNAJC14, VDAC1, SIKE1, GNPAT, C12orf57,
MRPL15, RNF34, RASSF1, CHCHD4, CLASRP, FBXW4P1, APOOL, DPP8, PSMD12, L2HGDH, MRPL58, MRPL47, EEF2KMT, MTERF3, QRSL1, NAA30, TAMALIN, PNPT1, TRIM32, GTPBP8, MED1, IDUA, OBI1, PRKAR2A, CCDC51,
DENR, C18orf21, ZKSCAN5, BRF2, COPS5, MRPL46, ZNF480, ALKBH8, EIF2S2, SLC4A1AP, PTCD1, EARS2, MTRES1, METTL18, ZNF770, KLF6, KNOP1, DCUN1D5, MRPL39, KAT14, ZNF619, PRMT3, PSMB5, TYW2, RAD1

Transcription factor: JUND (JunD proto-oncogene, AP-1 transcription factor subunit)
